regulation of cytoskeleton organization (GO:0051493)
Danio rerio, FishEnrichr library GO Biological Process GeneRIF Predicted zscore

Set type: genes predicted for the term from their co-expression with genes already linked to it

Genes (89):
dkc1, itga5, hdac1, ccnd1, cdt1, ctnna1, cenpw, rock2a, ror2, gdf3, sox19a, rac1a, vox, apela, plrg1, id1, cdc25b, avd, nipblb, pou5f3, pip5k1aa, gspt1l, smyd5, rbpja, ctcf,
cdk2, slc16a1b, fgfr1a, smad5, sass6, tdgf1, sox3, ybx1, slc43a1a, tor1, dvl2, sox11b, ddx39ab, ddx27, prmt6, sall4, ehd1b, rarab, smarca4a, pak4, uhrf1, fbl, utp25, smo, snai1a,
arf1, cnot8, plxnb2a.1, foxh1, racgap1, ccne1, amotl2a, vangl2, asb11, mapk14a, eif4ebp3l, ryk, metap2b, tbx16, anln, esco2, fermt2, ezh2, mthfd1b, gpc4, hcfc1a, dtl, snu13b, etv4, ttk,
ajuba, nolc1, yap1, sae1, ncaph, aspm, cdh1, ncapd2, pard6gb, pcna, nucleolin, elavl1a, ssrp1a, dtnba
